Organism: Homo sapiens
Source: Rat Genome Database disease ontology annotations
Evidence codes: EXP inferred from experiment; IAGP association of genotype and phenotype

Genes annotated directly (1):
- MAMLD1 (mastermind like domain containing 1): EXP from CTD; IAGP from ClinVar; IAGP from OMIM; 4 more

Disease: Hypospadias 2, X-Linked
Identifier: DOID:9003647
Synonyms: HYSP2
Parent terms: is a X-linked monogenic disease; is a hypospadias
